PMC8335898-12864 2021 7904 MOESM3 ESM.xlsx-down Fts2 Vs Fs2-Unnamed 7
Homo sapiens, Enrichr library Rummagene signatures

Study: PMC8335898
Set type: gene sets mined from supplementary tables of open-access papers
Resource: https://rummagene.com/

Labelled down (113):
- SELENOM (selenoprotein M)
- CA2 (carbonic anhydrase 2)
- PRR36 (proline rich 36)
- GARIN3 (golgi associated RAB2 interactor family member 3)
- IL16 (interleukin 16)
- NPTXR (neuronal pentraxin receptor)
- PNKP (polynucleotide kinase 3'-phosphatase)
- CTIF (cap binding complex dependent translation initiation factor)
- CDH15 (cadherin 15)
- HTR6 (5-hydroxytryptamine receptor 6)
- ACOT12 (acyl-CoA thioesterase 12)
- FRAS1 (Fraser extracellular matrix complex subunit 1)
- STARD8 (StAR related lipid transfer domain containing 8)
- RBPMS (RNA binding protein, mRNA processing factor)
- CD37 (CD37 molecule)
- CFLAR (CASP8 and FADD like apoptosis regulator)
- SLC32A1 (solute carrier family 32 member 1)
- GFY (golgi associated olfactory signaling regulator)
- AGXT2 (alanine--glyoxylate aminotransferase 2)
- KIAA0930 (KIAA0930)
- SLC23A2 (solute carrier family 23 member 2)
- EYA4 (EYA transcriptional coactivator and phosphatase 4)
- MRC2 (mannose receptor C-type 2)
- RUNX3 (RUNX family transcription factor 3)
- GSPT2 (G1 to S phase transition 2)
- EMP2 (epithelial membrane protein 2)
- B4GALNT4 (beta-1,4-N-acetyl-galactosaminyltransferase 4)
- GRK3 (G protein-coupled receptor kinase 3)
- NCLN (nicalin)
- PDHA2 (pyruvate dehydrogenase E1 subunit alpha 2)
- PDE3A (phosphodiesterase 3A)
- CALB1 (calbindin 1)
- SSBP2 (single stranded DNA binding protein 2)
- S1PR3 (sphingosine-1-phosphate receptor 3)
- GABRR2 (gamma-aminobutyric acid type A receptor subunit rho2)
- LYSMD2 (LysM domain containing 2)
- KRT1 (keratin 1)
- HSPA4L (heat shock protein family A (Hsp70) member 4 like)
- YY1 (YY1 transcription factor)
- KAT5 (lysine acetyltransferase 5)
- MOB3A (MOB kinase activator 3A)
- GALNT10 (polypeptide N-acetylgalactosaminyltransferase 10)
- SHISA7 (shisa family member 7)
- SFXN4 (sideroflexin 4)
- LPCAT4 (lysophosphatidylcholine acyltransferase 4)
- PIM1 (Pim-1 proto-oncogene, serine/threonine kinase)
- RRP8 (ribosomal RNA processing 8)
- MPPED1 (metallophosphoesterase domain containing 1)
- HABP4 (hyaluronan binding protein 4)
- UCP3 (uncoupling protein 3)
- CSTA (cystatin A)
- CAMTA1 (calmodulin binding transcription activator 1)
- ACHE (acetylcholinesterase (Yt blood group))
- GNG10 (G protein subunit gamma 10)
- TMEM134 (transmembrane protein 134)
- SNCB (synuclein beta)
- GRIK3 (glutamate ionotropic receptor kainate type subunit 3)
- LMO1 (LIM domain only 1)
- CNMD (chondromodulin)
- ST3GAL4 (ST3 beta-galactoside alpha-2,3-sialyltransferase 4)
- TRNP1 (TMF1 regulated nuclear protein 1)
- ILF3 (interleukin enhancer binding factor 3)
- WDTC1 (WD and tetratricopeptide repeats 1)
- PSD2 (pleckstrin and Sec7 domain containing 2)
- PCYOX1 (prenylcysteine oxidase 1)
- CAPN12 (calpain 12)
- WDR44 (WD repeat domain 44)
- GRB14 (growth factor receptor bound protein 14)
- P3H3 (prolyl 3-hydroxylase 3)
- JAG1 (jagged canonical Notch ligand 1)
- WARS2 (tryptophanyl tRNA synthetase 2, mitochondrial)
- PRPF3 (pre-mRNA processing factor 3)
- CTXN3 (cortexin 3)
- TNFAIP2 (TNF alpha induced protein 2)
- SEPTIN12 (septin 12)
- ZNF536 (zinc finger protein 536)
- CRTC2 (CREB regulated transcription coactivator 2)
- RALY (RALY heterogeneous nuclear ribonucleoprotein)
- NELFB (negative elongation factor complex member B)
- GTPBP8 (GTP binding protein 8)
- OGFOD2 (2-oxoglutarate and iron dependent oxygenase domain containing 2)
- CFTR (CF transmembrane conductance regulator)
- MARCHF10 (membrane associated ring-CH-type finger 10)
- TMEM38A (transmembrane protein 38A)
- ACAT2 (acetyl-CoA acetyltransferase 2)
- SP4 (Sp4 transcription factor)
- TPRN (taperin)
- GUCY1A2 (guanylate cyclase 1 soluble subunit alpha 2)
- TBX5 (T-box transcription factor 5)
- TMEM59L (transmembrane protein 59 like)
- CACNA1B (calcium voltage-gated channel subunit alpha1 B)
- SRF (serum response factor)
- SLC13A4 (solute carrier family 13 member 4)
- CGNL1 (cingulin like 1)
- PRICKLE2 (prickle planar cell polarity protein 2)
- NFATC4 (nuclear factor of activated T cells 4)
- STRN4 (striatin 4)
- CUL1 (cullin 1)
- POLD1 (DNA polymerase delta 1, catalytic subunit)
- GABRA5 (gamma-aminobutyric acid type A receptor subunit alpha5)
- TLR4 (toll like receptor 4)
- DNAH17 (dynein axonemal heavy chain 17)
- MUS81 (MUS81 structure-specific endonuclease subunit)
- RASIP1 (Ras interacting protein 1)
- TPCN1 (two pore segment channel 1)
- MTCL1 (microtubule crosslinking factor 1)
- CDYL2 (chromodomain Y like 2)
- MPG (N-methylpurine DNA glycosylase)
- PLXDC1 (plexin domain containing 1)
- SLAIN2 (SLAIN family member 2)
- GAL3ST1 (galactose-3-O-sulfotransferase 1)
- MICALL2 (MICAL like 2)
- MRM1 (mitochondrial rRNA methyltransferase 1)
